# protein deubiquitination

Organism: Homo sapiens
Source: Harmonizome dataset GO Biological Process Annotations 2023
Set type: biological process
Association: gene-biological process associations from curated gene annotations
Measurement: association by literature curation

The removal of one or more ubiquitin groups from a protein. (Gene Ontology, GO_0016579)

Genes (113):
USP17L11 USP21 USP40 USP1 USP35 USP29 BABAM2 ATXN3 OTUB2 TNFAIP3 OTUD1 USP9X USP17L4 USP10 USP17L2 OTULINL JOSD2 USP25 BABAM1 UCHL1 ZRANB1 OTUD7B ZC3H12A USP18 DEPDC1B
USP31 USP17L15 USP17L6P DESI1 USP17L13 USP26 USP17L3 USP49 USP17L8 USP51 ABRAXAS1 USP50 MINDY2 USP38 USP30 SHMT2 USP45 OTUD7A OTUD6A PRKN USP48 OTUB1 USP17L17 USP17L19 USP17L1
USP33 YOD1 STAMBPL1 ATXN7L3 USP42 STAMBP USP17L7 USP46 USP22 SENP8 USP28 USP13 USP36 PSMD14 USP16 ABRAXAS2 OTUD3 USP2 USP19 USP20 OTUD4 EIF3F USP17L21 USP5 RNF2
VCPIP1 CDK1 UCHL3 CYLD OTUD5 USP3 USP47 USP41P USP34 USP17L5 USP17L12 MINDY1 JOSD1 USP9Y COPS5 USP17L20 ATXN3L USP8 USP11 USP12P1 USP17L24 SPATA2 USP32 USP15 USP27X
USP24 USP14 OTUD6B USP17L18 USP17L22 USP44 USP37 ENY2 USP6 USP7 UCHL5 USP4 OTULIN

Link: http://amigo.geneontology.org/amigo/term/GO_0016579
